Gene set: GPR52
Species: Homo sapiens
Database: Enrichr library BioPlex 2017
Set type: proteins that physically interact with the named protein or belong to its complex
Resource: http://bioplex.hms.harvard.edu/

Genes (13):
AGPAT3, ALG8, CHPT1, EBP, ERMP1, FITM2, LGALS3, LMBR1, MBOAT7, RETREG2, SYNGR2, TLCD4, YIPF4
